Organism: Homo sapiens
Source: Harmonizome dataset dbGAP Gene-Trait Associations
Set type: trait
Association: gene-trait associations curated from genetic association studies
Measurement: genetic association by data aggregation from genome-wide association and other genetic association studies

Genes (10):
TP63 ST8SIA6 PTPRJ SLCO3A1 NCOA3 ELMO1 DGKB LMBRD2 MAML2 SUGCT

Gene set: Precursor Cell Lymphoblastic Leukemia-Lymphoma
disease cluster belonging to disease group cancer (Genetic Association Database)
